Structure: lacrimal punctum
Species: Mus musculus
Database: Alliance of Genome Resources curated wild-type expression
Identifier: EMAPA:38313
Parent terms: is a lacrimal drainage system
Aspect: anatomical structure

Genes expressed here (1):
- Cdh1 (cadherin 1): (TS28, immunohistochemistry) PMID:33141892
